# BIOCARTA_EPO_PATHWAY

Organism: Mus musculus
Source: MSigDB 2026.2.Mm, BioCarta pathways

EPO Signaling Pathway. Erythropoietin functions to increase the number of red blood cells. Thus, it has found utility as a drug for those needing to replenish erythrocytes for a number of reasons. The signaling mechanism includes multimerization of the receptor upon ligand binding, activation of MAPK cascade, and phosphorylation and activation of Stat5.

Members (20):
- Csnk2a1 (casein kinase 2, alpha 1 polypeptide)
- Csnk2a2 (casein kinase 2, alpha prime polypeptide)
- Elk1 (ETS transcription factor ELK1)
- Epo (erythropoietin)
- Epor (erythropoietin receptor)
- Fos (Fos proto-oncogene, AP-1 transcription factor subunit)
- Grb2 (growth factor receptor bound protein 2)
- Hras (Hras proto-oncogene, GTPase)
- Jak2 (Janus kinase 2)
- Jun (Jun proto-oncogene, AP-1 transcription factor subunit)
- Map2k1 (mitogen-activated protein kinase kinase 1)
- Mapk3 (mitogen-activated protein kinase 3)
- Mapk8 (mitogen-activated protein kinase 8)
- Plcg1 (phospholipase C, gamma 1)
- Ptpn6 (protein tyrosine phosphatase, non-receptor type 6)
- Raf1 (Raf1 proto-oncogene, serine/threonine kinase)
- Shc1 (src homology 2 domain-containing transforming protein C1)
- Sos1 (SOS Ras/Rac guanine nucleotide exchange factor 1)
- Stat5a (signal transducer and activator of transcription 5A)
- Stat5b (signal transducer and activator of transcription 5B)
